GO term: ceramide transfer activity
Species: Gallus gallus
Database: Gene Ontology annotations
Description: Removes a ceramide from a membrane or a monolayer lipid particle, transports it through the aqueous phase while protected in a hydrophobic pocket, and brings it to an acceptor membrane or lipid particle.
Identifier: GO:0120017
Synonyms: ceramide carrier activity
Parent terms: is a sphingolipid transfer activity
Child terms with annotated genes: cerebroside transfer activity (1); ceramide 1-phosphate transfer activity (1)
Aspect: molecular function
Evidence codes: IBA biological aspect of ancestor; IEA electronic annotation

Genes annotated directly (1):
- CERT1 (ceramide transporter 1): enables, IEA

Genes annotated directly: enables, IBA (4):
PHETA1, PHETA2, PLEKHJ1, PLTP

Further genes annotated to more specific terms (1):
- CPTP (ceramide-1-phosphate transfer protein)
